ZNF583 (zinc finger protein 583)
Homo sapiens, ChEA3 tissue library, other lower GI

Content: genes co-expressed with the factor in samples of this tissue

Co-expressed genes (300):
ZNF791, YIPF4, LARP1B, ZNF490, NUBPL, TRIM72, PCBD2, TMEM161B, EFCAB11, CFAP251, PRPF38B, ZBTB25, NUGGC, CABYR, MTDH, ZNF383, AHI1, PRP4K, RASGRP3, CMTM7, AP1S3, KCNG4, ANKRD18A, ZRSR2, RASEF,
FAM221A, SLTM, CACNA1A, IFT54, LRRIQ1, SNX22, ARB2A, DRC9, FAM133B, BBOF1, CTD-2026D20.3, UPF2, MORN3, GABPB2, GPR12, ZNF382, AK9, PGBD4, KCNJ5, NPFFR1, DYNC2I1, ZBTB8A, AC019109.1, TAF1D, HMGB1P39,
ZNF506, SLC35E3, DDX46, PRRG3, ZBTB8B, DNAAF4, KIR3DX1, ZNF273, LINC03042, LRRC69, SGO2, MTA3, NEK5, DDX25, CFAP221, ZSCAN5A, ZC3H13, USP8, ZNF844, SCRG1, ZNF99, AC073065.3, ZNF26, GDPGP1, CA5A,
MMACHC, SEPTIN7P2, CBX3, DNAL1, ORC6, TMEM40, HINFP, EIF5B, RP11-566K19.12, FAM227A, CHST12, MPV17L, WDR70, GOSR1, PAAF1, GPAA1P2, ARHGAP8, TSPAN10, DNAAF1, CRYZL1, FRMPD2, CFAP97D1, RAB4B, VPS53, PIGX,
LYRM7, TADA2A, ZNF8, ARMC3, MLIP, MACROD2, RSKR, CCDC191, PPIG, HSPA4L, AK7, GCNA, DUSP28, ZNF234, ZNF714, TNFRSF9, NANOG, C5AR2, RP5-994D16.11, TRAPPC2, HMGB1P5, MEFV, ZNF396, DRC8, RP11-10O17.1,
HYDIN, BTBD7P1, VASH2, HCAR1, TSLIG3C, DIRAS2, ZNF605, GRK4, RSRC1, DRC3, PNPT1, FAM110D, SPRYD4, EMC3-AS1, RSBN1L, NCALD, SVIP, XRRA1, CNR2, COX18, MITD1, SPAG17, FHAD1, RSPH3, ANKRD12,
ZNF793, LARP7, RP11-451G4.2, NSRP1, CA5B, GIGYF2, STRIP2, RSRC2, GGCX, TOGARAM2, SYAP1, LIN52, POLR1C, METTL21A, CSPP1, NEMF, ZNF765, RNPC3, ADGB, FBXL20, CEBPZOS, LRP2BP, DYNC1I2, MNAT1, KIF6,
CWF19L2, EXPH5, PRRG4, SLC36A2, RP1, ZNF835, CEACAM8, ERCC4, TMEM266, HOXB7, NME7, CD200, RFC1, MEMO1, TSGA10, ZMYND8, LRRC74B, MCPH1, FBXO48, LRCH3, CICP27, PHACTR4, TUBD1, EIF3J, CEP104,
STMND1, LRRFIP1, SH3TC2, CFAP276, ZNF7, RIPPLY3, MRLN, YWHAQP5, ZNF302, SGK3, LA16C-431H6.6, DRC11, CIMIP6, ZNF713, RALBP1, IHO1, GLB1L3, NKAP, SENP7, TMEM231, CYP20A1, METAP2, RPGR, FRMPD1, POLR2J3,
METTL2B, ZNF567, CADM1, TRIM73, TTF1, ZNF283, CTC-479C5.12, RP11-1223D19.1, PCDHB1, ZBBX, DNAAF11, CIMIP5, CHAF1B, HINT3, PPP2R3C, DRC1, TMEM209, RHEX, DISP2, MCF2L2, ZNF101, LRRFIP1P1, ZC3H6, DMAC2L, HEBP2,
RPL32P3, LRTOMT, METTL8, LCA5L, BBS5, C8orf34, MAPK9, ZDHHC24, NUDT17, CAPS, IZUMO1, IFT56, CDKAL1, KIAA1958, ZYG11A, MTCO1P25, ZNF665, PPP1R36, ZNF347, ZNHIT6, DLEC1, EMX2, SHOX, NOL9, RP4-701O16.5,
HMGN1P38, HOXB4, TMEM192, C2orf92, SLC27A5, C15orf40, FSD2, ENKUR, ARID4B, SAG, CEBPZ, SOX4, SNRNP27, ZNF829, SMARCC1, BRD7, GTF2IP1, RAD51C, ANKUB1, EME1, MT-ND3, TMEM191C, ZNF527, GPS2, CFAP92
